Organism: Homo sapiens
Source: SMPDB, Enrichment Map gene sets

Genes (6):
INS, ABCC8, CACNB1, CACNA1A, CACNA2D2, SLC2A2

Pathway: Repaglinide Action Pathway
Identifier: SMP0000454
